Organism: Mus musculus
Source: miEAA, GO Annotations indirect mature

microRNAs (6):
- mmu-miR-10a-5p
- mmu-miR-10b-5p
- mmu-miR-125b-5p
- mmu-miR-466l-3p
- mmu-miR-706
- mmu-miR-9-5p

microRNA set: histone lysine methylation (GO:0034968)
